5-aminolevulinate synthase activity
Xenopus laevis, Gene Ontology annotations

Catalysis of the reaction: glycine + H+ + succinyl-CoA = 5-aminolevulinate + CO2 + CoA.

Identifier: GO:0003870
Parent terms: is a N-succinyltransferase activity
Aspect: molecular function
Evidence codes: IEA electronic annotation

Genes annotated directly: enables, IEA (4):
alas1.L, alas1.S, alas2.S, alas2.L
